Organism: Saccharomyces cerevisiae S288C
Source: Gene Ontology annotations
Aspect: molecular function
Evidence codes: IBA biological aspect of ancestor; IDA direct assay; IEA electronic annotation; IMP mutant phenotype; IPI physical interaction; NAS non-traceable author statement

Genes annotated directly (23):
- ORC1 (origin recognition complex subunit 1): enables, IDA PMID:31263106
- SIR3 (chromatin-silencing protein SIR3): enables, IDA PMID:19217406
- SFH1 (Sfh1p): enables, IDA (part of chromatin remodeling; occurs in RSC-type complex) PMID:31672915
- SPT6 (chromatin-remodeling histone chaperone SPT6): enables, IDA PMID:21094070; IMP PMID:21094070; IBA
- SPT16 (chromatin-remodeling protein SPT16): contributes to, IDA PMID:11432837
- HIR2 (Hir2p): contributes to, IMP PMID:16264190; IBA
- NHP6A (high-mobility group nucleosome-binding protein): enables, IDA PMID:11432837; IDA PMID:12805231; IDA PMID:12952948
- RTT106 (Rtt106p): enables, IBA
- IOC2 (Ioc2p): contributes to, IDA PMID:12482963
- HIR3 (Hir3p): contributes to, IMP PMID:16264190; IBA
- ISW1 (chromatin-remodeling ATPase ISW1): contributes to, IDA PMID:12482963 | enables, IEA
- VPS71 (Vps71p): enables, IMP PMID:16299513; IBA
- DOT5 (thioredoxin peroxidase DOT5): enables, IDA (occurs in chromatin) PMID:42423308
- SIR2 (NAD-dependent histone deacetylase SIR2): contributes to, IDA PMID:19217406
- POB3 (FACT complex subunit POB3): contributes to, IDA PMID:11432837
- ISW2 (DNA translocase): enables, IEA
- ARP6 (Arp6p): enables, IMP PMID:16299513; IBA
- ARP10 (Arp10p): enables, IBA
- ARP5 (actin-related protein ARP5): enables, IDA (part of chromatin remodeling) PMID:39676660
- IOC3 (Ioc3p): contributes to, IDA PMID:12482963
- HPC2 (Hpc2p): contributes to, IMP PMID:16264190
- HIR1 (Hir1p): contributes to, IMP PMID:16264190; IBA
- SIR4 (chromatin-silencing protein SIR4): enables, IDA PMID:19217406

Complexes and other annotated entities (5):
- INO80 chromatin remodeling complex: enables, IPI PMID:24034245
- Piccolo NuA4 histone acetyltransferase complex: enables, IPI PMID:21984211
- RPD3L histone deacetylase complex: enables, IDA PMID:42152683
- Sir2-3-4 silent chromatin complex: enables, NAS PMID:15282295
- Swr1 chromatin remodelling complex: enables, IPI PMID:24034246

Further genes annotated to more specific terms (7):
SWR1 RAP1 SWC3 SNF2 DPB4 HHO1 SCM3

GO term: nucleosome binding
Binding to a nucleosome, a complex comprised of DNA wound around a multisubunit core and associated proteins, which forms the primary packing unit of DNA into higher order structures.
Identifier: GO:0031491
Parent terms: is a chromatin binding; is a protein-containing complex binding
Child terms with annotated genes: nucleosomal DNA binding (6); CENP-A containing nucleosome binding (1)
